GO term: phosphoserine residue binding
Species: Rattus norvegicus
Database: Gene Ontology annotations
Description: Binding to a phosphorylated serine residue within a protein.
Identifier: GO:0050815
Parent terms: is a protein phosphorylated amino acid binding
Child terms with annotated genes: RNA polymerase II C-terminal domain phosphoserine binding (5)
Aspect: molecular function
Evidence codes: IBA biological aspect of ancestor; IEA electronic annotation; ISO sequence orthology; ISS sequence or structural similarity

Genes annotated directly (6):
- Ywhaz (tyrosine 3-monooxygenase/tryptophan 5-monooxygenase activation protein, zeta): enables, ISS; ISO
- Sfn (stratifin): enables, ISO
- Pin1 (peptidylprolyl cis/trans isomerase, NIMA-interacting 1): enables, ISO
- Nedd4 (NEDD4 E3 ubiquitin protein ligase): enables, ISO
- Ywhae (tyrosine 3-monooxygenase/tryptophan 5-monooxygenase activation protein, epsilon): enables, IBA; ISO
- Ywhab (tyrosine 3-monooxygenase/tryptophan 5-monooxygenase activation protein, beta): enables, IEA; ISO

Further genes annotated to more specific terms (5):
Rtf1, Leo1, Scaf8, Scaf4, Pcif1
